Organism: Homo sapiens
Source: Enrichr library PFOCR Pathways 2023
Set type: genes read from a pathway figure of a published paper
Resource: https://pfocr.wikipathways.org/

Genes (35):
- AMBRA1 (autophagy and beclin 1 regulator 1)
- APAF1 (apoptotic peptidase activating factor 1)
- ATG12 (autophagy related 12)
- ATG4D (autophagy related 4D cysteine peptidase)
- ATG5 (autophagy related 5)
- ATG7 (autophagy related 7)
- BAX (BCL2 associated X, apoptosis regulator)
- BID (BH3 interacting domain death agonist)
- BNIP3 (BCL2 interacting protein 3)
- CASP12 (caspase 12 (gene/pseudogene))
- CASP3 (caspase 3)
- CASP9 (caspase 9)
- CDK1 (cyclin dependent kinase 1)
- DIABLO (diablo IAP-binding mitochondrial protein)
- E2F1 (E2F transcription factor 1)
- FADD (Fas associated via death domain)
- HMGB1 (high mobility group box 1)
- MDM2 (MDM2 proto-oncogene)
- MTOR (mechanistic target of rapamycin kinase)
- OPA1 (OPA1 mitochondrial dynamin like GTPase)
- PDK1 (pyruvate dehydrogenase kinase 1)
- PI3 (peptidase inhibitor 3)
- PINK1 (PTEN induced kinase 1)
- PTEN (phosphatase and tensin homolog)
- RAF1 (Raf-1 proto-oncogene, serine/threonine kinase)
- TIGAR (TP53 induced glycolysis regulatory phosphatase)
- TRAF6 (TNF receptor associated factor 6)
- TSC1 (TSC complex subunit 1)
- TSC2 (TSC complex subunit 2)
- ULK1 (unc-51 like autophagy activating kinase 1)
- ULK2 (unc-51 like autophagy activating kinase 2)
- UVRAG (UV radiation resistance associated)
- VDAC1 (voltage dependent anion channel 1)
- VMP1 (vacuole membrane protein 1)
- XIAP (X-linked inhibitor of apoptosis)

Set: PMC3662247 F3
Study: PMC3662247
